# osteomalacia

Organism: Mus musculus
Source: Alliance of Genome Resources disease annotations
Evidence codes: IEA electronic annotation

A bone remodeling disease that has material basis in a vitamin D deficiency which results in softening located in bone.

Associated genes (4):
- Akp3 (alkaline phosphatase 3, intestine, not Mn requiring): implicated via orthology, IEA based on PHO8 (Sce)
- Alpl (alkaline phosphatase, liver/bone/kidney): implicated via orthology, IEA based on PHO8 (Sce)
- Alppl2 (alkaline phosphatase, placental-like 2): implicated via orthology, IEA based on PHO8 (Sce)
- Alpi (alkaline phosphatase, intestinal): implicated via orthology, IEA based on PHO8 (Sce)

Identifier: DOID:10573
Synonyms: adult rickets
Parent terms: is a bone remodeling disease; is a rickets
